protein kinase B signaling
Mus musculus, miEAA, miRPathDB GO Biological process mature

microRNAs (6):
- mmu-miR-151-3p
- mmu-miR-1905
- mmu-miR-1a-3p
- mmu-miR-206-3p
- mmu-miR-378b
- mmu-miR-463-3p
